abnormal fibroblast migration
Mus musculus, Mouse Genome Informatics, Mammalian Phenotype annotations of single-gene genotypes

any anomaly of fibroblast cell migration that is accomplished by extension and retraction of a fibroblast pseudopodium

Identifier: MP:0011706
Parent terms: is a abnormal cell migration; is a abnormal fibroblast physiology
Child terms with annotated genes: decreased fibroblast cell migration (37); increased fibroblast cell migration (8); abnormal fibroblast chemotaxis (9)

Genes whose perturbation gives this phenotype (3):
- Ptk2 (PTK2 protein tyrosine kinase 2): Ptk2<tm1.1Itl>/Ptk2<tm1.1Itl> PMID:20442405
- Pdgfrb (platelet derived growth factor receptor, beta polypeptide): Pdgfrb<tm1Rheu>/Pdgfrb<tm1Rheu> PMID:15284236
- Ston1 (stonin 1): Ston1<tm1.1Tmar>/Ston1<tm1.1Tmar> PMID:26437238

Further genes annotated to more specific terms (42):
- Rhob (ras homolog family member B)
- Nfkb2 (nuclear factor of kappa light polypeptide gene enhancer in B cells 2, p49/p100)
- Map3k1 (mitogen-activated protein kinase kinase kinase 1)
- Nono (non-POU-domain-containing, octamer binding protein)
- Syne2 (spectrin repeat containing, nuclear envelope 2)
- Palld (palladin, cytoskeletal associated protein)
- Schip1 (schwannomin interacting protein 1)
- Tnf (tumor necrosis factor)
- Ager (advanced glycosylation end product-specific receptor)
- Strip1 (striatin interacting protein 1)
- Sdc4 (syndecan 4)
- Flnb (filamin, beta)
- Fzr1 (fizzy and cell division cycle 20 related 1)
- Usp6nl (USP6 N-terminal like)
- Ncoa3 (nuclear receptor coactivator 3)
- Mtss1 (MTSS I-BAR domain containing 1)
- Ccdc8 (coiled-coil domain containing 8)
- Coro7 (coronin 7)
- Zfand5 (zinc finger, AN1-type domain 5)
- Plec (plectin)
- Cyld (CYLD lysine 63 deubiquitinase)
- Arhgef28 (Rho guanine nucleotide exchange factor 28)
- Arhgef7 (Rho guanine nucleotide exchange factor)
- Mrc2 (mannose receptor, C type 2)
- Spp1 (secreted phosphoprotein 1)
- Wdpcp (WD repeat containing planar cell polarity effector)
- Cav1 (caveolin 1, caveolae protein)
- Sgpl1 (sphingosine phosphate lyase 1)
- Arpc3 (actin related protein 2/3 complex, subunit 3)
- Arid5b (AT-rich interaction domain 5B)
- Dlc1 (deleted in liver cancer 1)
- Appl2 (adaptor protein, phosphotyrosine interaction, PH domain and leucine zipper containing 2)
- Appl1 (adaptor protein, phosphotyrosine interaction, PH domain and leucine zipper containing 1)
- Pdgfra (platelet derived growth factor receptor, alpha polypeptide)
- S1pr1 (sphingosine-1-phosphate receptor 1)
- Itgb1 (integrin beta 1 (fibronectin receptor beta))
- Rapgef1 (Rap guanine nucleotide exchange factor (GEF) 1)
- Zyx (zyxin)
- Egfr (epidermal growth factor receptor)
- Fndc3b (fibronectin type III domain containing 3B)
- Zfp451 (zinc finger protein 451)
- Ehd1 (EH-domain containing 1)
